Organism: Homo sapiens
Source: miEAA, miRTarBase mature

microRNAs (5):
- hsa-miR-124-3p
- hsa-miR-335-5p
- hsa-miR-7-5p
- hsa-miR-9-5p
- hsa-miR-92a-3p

microRNA set: PLEKHB1
